Set: cholesterol transporter activity (GO:0017127)
Species: Drosophila melanogaster
Database: FlyEnrichr library GO Molecular Function 2018
Set type: genes annotated to a Gene Ontology molecular function

Genes (12):
CG17646, CG9663, CG32091, CG31121, Atet, CG5853, CG4822, CG9664, w, CG31689, st, CG3164
